Organism: Schizosaccharomyces pombe
Source: Gene Ontology annotations
Aspect: molecular function
Evidence codes: IEA electronic annotation

Genes annotated directly: enables, IEA (5):
bet4, cpp1, cwg2, cwp1, ptb1

GO term: protein prenyltransferase activity
Catalysis of the covalent addition of an isoprenoid group such as a farnesyl or geranylgeranyl group via thioether linkages to a cysteine residue in a protein.
Identifier: GO:0008318
Parent terms: is a prenyltransferase activity; is a catalytic activity, acting on a protein
Child terms with annotated genes: protein farnesyltransferase activity (2); protein geranylgeranyltransferase activity (4)
